# cytosol to ERGIC protein transport

Organism: Mus musculus
Source: Gene Ontology annotations
Aspect: biological process
Evidence codes: IEA electronic annotation; ISO sequence orthology; ISS sequence or structural similarity

The directed movement of proteins from the cystosol to the endoplasmic reticulum-Golgi intermediate compartment (ERGIC).

Genes annotated directly (1):
- Tmed10 (transmembrane p24 trafficking protein 10): involved in, ISS; IEA; ISO

Identifier: GO:0106273
Parent terms: is a protein transport
